Disease: peripartum cardiomyopathy
Species: Mus musculus
Database: Rat Genome Database disease ontology annotations
Description: A dilated cardiomyopathy that is characterized by a weakness of the heart muscle that begins sometime during the final month of pregnancy through about five months after delivery.
Identifier: DOID:9997
Synonyms: antepartum peripartum cardiomyopathy; postpartum peripartum cardiomyopathy
Parent terms: is a dilated cardiomyopathy
Evidence codes: IAGP association of genotype and phenotype; ISO sequence orthology

Genes annotated directly (6):
- Casq2 (calsequestrin 2): ISO from ClinVar PMID:25741868
- Fktn (fukutin): ISO from ClinVar PMID:25741868
- Lama4 (laminin, alpha 4): ISO from ClinVar PMID:25741868
- Mybpc3 (myosin binding protein C, cardiac): ISO from ClinVar PMID:21750094
- Myh7 (myosin, heavy polypeptide 7, cardiac muscle, beta): ISO from ClinVar PMID:25741868
- Stat3 (signal transducer and activator of transcription 3): IAGP from MouseDO
